Organism: Schizosaccharomyces pombe
Source: PomBase single-locus phenotype annotations

Genes whose perturbation gives this phenotype (2):
- caf1 (CCR4-NOT core DEDD family RNase subunit Caf1): caf1-D53A,E55A (amino_acid_mutation, Not assayed or wild type, Western blot assay) PMID:39761853
- pho8 (alkaline phosphatase): pho8-m2 (amino_acid_mutation, Null, Western blot assay) PMID:31239353

Phenotype: normal protein level during cellular response to zinc ion starvation
A cell phenotype observed in the vegetative growth phase of the life cycle in which the amount of protein measured in a cell during a cellular response to zinc ion starvation is normal (i.e. indistinguishable from wild type). Total protein or a specific protein may be affected.
Identifier: FYPO:0007054
Synonyms: normal protein level during cellular response to zinc ion depletion; normal protein level during cellular response to zinc ion deprivation; normal protein level during cellular response to zinc ion limitation; normal protein level during cellular response to zinc ion starvation during vegetative growth; normal protein level during cellular response to zinc starvation
Parent terms: is a normal protein level during vegetative growth
